Organism: Bos taurus
Source: Gene Ontology annotations
Aspect: biological process
Evidence codes: IEA electronic annotation; ISS sequence or structural similarity

Genes annotated directly (4):
- VMP1 (vacuole membrane protein 1): involved in, ISS; IEA
- CAPZA1 (capping actin protein of muscle Z-line subunit alpha 1): involved in, ISS
- RHOA (ras homolog family member A): involved in, ISS; IEA
- CDC42 (cell division cycle 42): involved in, ISS

Genes annotated directly: involved in, IEA (7):
CLDN3 TLN2 SH3BP1 CLDN19 TLN1 GRHL2 MYO9A

Further genes annotated to more specific terms (124):
ACTB, ACTG1, ACTN2, ACTN3, ADGRF1, ADGRL2, ADGRL3, ARL2, C1QL2, C1QL3, CD9, CDH1, CDH10, CDH12, CDH13, CDH15, CDH18, CDH2, CDH20, CDH24, CDH3, CDH4, CDH5, CDH6, CDH7,
CDHR1, CLDN1, CLDN11, CLDN18, CLDN5, CLDN6, CLSTN2, CLSTN3, CNTN5, CNTNAP1, COL17A1, CORO2B, CRK, CRKL, CSMD2, CTNNB1, DAG1, DBNL, DSC1, DSG3, DVL1, ECT2, EFHC2, FBF1, FBXO45,
FLCN, FLOT1, FLRT3, FN1, GABRA1, GABRA2, GABRA3, GABRA4, GABRA5, GABRA6, GABRB2, GABRG1, GABRG2, GJA5, GJB2, GJB6, GJC1, GPM6A, GRID2, HAPLN4, ILDR1, ITGB4, JUP, KIRREL3, LAMC1,
LGI2, LOC100300059, LRP4, LSR, NLGN1, NLGN2, NLGN3, NPAS4, NPHS1, NR1H4, NRXN1, NTNG2, OCEL1, OCLN, PAK2, PCLO, PEAK1, PECAM1, PIP5K1A, PKP1, PKP3, PKP4, PLXNA1, PLXNA3, PLXNB1,
PLXNB2, PLXNB3, PLXND1, PTPRD, PTPRO, RAB13, RAMP2, RELN, RHOC, RHOD, SDK1, SDK2, SLITRK1, SMAD7, SRC, SRGAP2, TAOK2, TBCD, THSD1, TSPAN11, WDR1, WHAMM, ZDHHC12, ZDHHC2

GO term: cell junction assembly
A cellular process that results in the aggregation, arrangement and bonding together of a set of components to form a cell junction.
Identifier: GO:0034329
Parent terms: is a cellular component assembly; is a cell junction organization
Child terms with annotated genes: cell-cell junction assembly (59); cell-substrate junction assembly (15); synapse assembly (57)
